Organism: Mus musculus
Source: Alliance of Genome Resources curated wild-type expression
Aspect: anatomical structure

Genes expressed here (173):
- Mia (MIA SH3 domain containing): (TS23, RNA in situ) PMID:21267068
- Zfp469: (TS23, RNA in situ) PMID:21267068
- Prickle1 (prickle planar cell polarity protein 1): (TS23, RNA in situ) PMID:23913870
- Hsp90ab1: (TS23, immunohistochemistry) PMID:9880236
- Mgp (matrix Gla protein): (TS26, RNA in situ) PMID:9182763
- Bglap2: (TS24, RNA in situ) PMID:11934855; (TS26, RNA in situ) PMID:9182763; 1 more
- A530013C23Rik: (TS23, RNA in situ) PMID:21267068
- Scube2: (TS23, RNA in situ) PMID:21822616
- Cd200: (TS23, RNA in situ) PMID:21267068
- Ihh: (TS23, RNA in situ) PMID:23913870; (TS23, RNA in situ) PMID:14745966; 1 more
- Ube3a: (TS23, immunohistochemistry) PMID:24155239
- Rspry1: (TS26, immunohistochemistry) PMID:26365341
- Plcg2: (TS23, RNA in situ) PMID:21267068
- Stmn3: (TS23, RNA in situ) PMID:21267068
- Krt27: (TS23, RNA in situ) PMID:21267068
- Tcof1: (TS23, RNA in situ) PMID:21267068
- Pcna: (TS27, immunohistochemistry) PMID:33080014
- Cryab: (TS23, immunohistochemistry) PMID:9880236
- Flnb: (TS26, immunohistochemistry) PMID:28175289
- Gxylt2: (TS23, RNA in situ) PMID:21267068
- Fam167a: (TS23, RNA in situ) PMID:21267068
- Vill: (TS23, RNA in situ) PMID:21267068
- Klk7: (TS23, RNA in situ) PMID:21267068
- Mmp13: (TS24, immunohistochemistry) PMID:26853752; (TS24, immunohistochemistry) PMID:31508417; 1 more
- Pkdcc: (TS24, RNA in situ) PMID:23792766
- Tnfsf4: (TS23, RNA in situ) PMID:21267068
- Tut7: (TS23, RNA in situ) PMID:21267068
- Col11a1: (TS23, RNA in situ) PMID:9560475; (TS23, RNA in situ) PMID:21267068
- Flna: (TS27, immunohistochemistry) PMID:28175289
- Mir381: (TS24, RNA in situ) PMID:27563877
- Hspb1: (TS23, immunohistochemistry) PMID:9880236
- Rap1gap: (TS23, RNA in situ) PMID:21267068
- Col2a1: (TS24, RNA in situ) PMID:10825206; (TS26, western) PMID:27012200; 5 more
- E330013P04Rik: (TS23, RNA in situ) PMID:21267068
- Tmc5: (TS23, RNA in situ) PMID:21267068
- Col1a1: (TS26, RNA in situ) PMID:10213384; (TS23, RT-PCR) PMID:29174564; 1 more
- Ucma (upper zone of growth plate and cartilage matrix associated): (TS23, RNA in situ) PMID:17707622; (TS26, RNA in situ) PMID:17707622; 2 more
- Slc39a14: (TS23, RNA in situ) PMID:21267068
- Ptch1: (TS23, RNA in situ) PMID:21267068
- Col10a1: (TS26, western) PMID:27012200; (TS23, RNA in situ) PMID:14745966; 8 more
- Msmp: (TS23, RT-PCR) PMID:29174564
- Ppfibp2: (TS23, RNA in situ) PMID:21267068
- Sox6: (TS23, RNA in situ) PMID:9755172
- Esr1: (TS23, immunohistochemistry) PMID:18513276; (TS26, immunohistochemistry) PMID:18513276; 1 more
- Zfp553: (TS23, RNA in situ) PMID:21267068
- Matn2: (TS23, immunohistochemistry) PMID:11102754
- Caly: (TS23, RNA in situ) PMID:21267068
- Tsga10ip (testis specific 10 interacting protein): (TS23, RNA in situ) PMID:21267068
- Runx2 (runt related transcription factor 2): (TS24, immunohistochemistry) PMID:27563877; (TS26, RNA in situ) PMID:9182763
- Plcd1: (TS23, RNA in situ) PMID:21267068
- Ccn2: (TS27, RNA in situ) PMID:15981023; (TS24, RNA in situ) PMID:15981023
- Col9a1: (TS23, RNA in situ) PMID:21267068
- Id1 (inhibitor of DNA binding 1, HLH protein): (TS24, RNA in situ) PMID:8922523
- Slc36a2: (TS23, RNA in situ) PMID:21267068
- U2af1 (U2 small nuclear ribonucleoprotein auxiliary factor (U2AF) 1): (TS23, RNA in situ) PMID:21267068
- Cenps: (TS23, RNA in situ) PMID:21267068
- Mmp9: (TS23, RNA in situ) PMID:11934855
- Sox9: (TS23, RNA in situ) PMID:9755172; (TS23, immunohistochemistry) PMID:24155239; 3 more
- Fkbp9: (TS23, RNA in situ) PMID:21267068
- Cthrc1: (TS23, RNA in situ) PMID:21267068
- Rab11fip4: (TS23, RNA in situ) PMID:21267068
- Id3: (TS24, RNA in situ) PMID:8922523
- Gpc1: (TS23, RNA in situ) PMID:21267068
- Trps1: (TS24, RNA in situ) PMID:14516672
- Deaf1: (TS23, RNA in situ) PMID:21267068
- Hoxa11 (homeobox A11): (TS26, knock-in reporter) PMID:31320650; (TS27, RNA in situ) PMID:34010606; 1 more
- Ctnnb1: (TS26, western) PMID:27012200
- Serpinh1: (TS23, immunohistochemistry) PMID:9880236
- Nans: (TS23, RNA in situ) PMID:21267068
- Metrnl: (TS23, RNA in situ) PMID:21267068
- Rflna: (TS23, RNA in situ) PMID:21267068
- Ptprv: (TS24, knock-in reporter) PMID:15042706
- Brpf3: (TS23, RNA in situ) PMID:21267068
- Ifi205: (TS23, RNA in situ) PMID:21267068
- Matn1: (TS23, RNA in situ) PMID:21267068
- Fmod: (TS23, RNA in situ) PMID:21267068
- Ibsp: (TS23, RT-PCR) PMID:29174564
- Esrra: (TS25, RNA in situ) PMID:9178750
- Emp3: (TS23, RNA in situ) PMID:21267068
- Id4: (TS24, RNA in situ) PMID:8922523
- Tmem50b: (TS23, RNA in situ) PMID:21267068
- Kif5a: (TS23, RNA in situ) PMID:21267068
- Trpv4: (TS23, RNA in situ) PMID:21267068
- Stard3nl: (TS23, RNA in situ) PMID:21267068
- Plekhb1: (TS23, RNA in situ) PMID:21267068
- Peli2: (TS23, RNA in situ) PMID:21267068
- Ism1: (TS23, RNA in situ) PMID:21267068
- Twsg1: (TS25, RNA in situ) PMID:16905550; (TS27, immunohistochemistry) PMID:16905550; 1 more
- Mdfi: (TS23, RNA in situ) PMID:21267068
- Hottip: (TS24, RNA in situ) PMID:31508417
- Alpl: (TS23, RT-PCR) PMID:29174564
- Smad5: (TS23, immunohistochemistry) PMID:23458899
- Clca3a1: (TS23, RNA in situ) PMID:21267068
- Cebpz (CCAAT/enhancer binding protein zeta): (TS23, RNA in situ) PMID:21267068
- Cpxm1 (carboxypeptidase X, M14 family member 1): (TS24, RNA in situ) PMID:10073577
- Tmem97: (TS23, RNA in situ) PMID:21267068
- Gli1: (TS23, RNA in situ) PMID:21267068
- Lars1: (TS23, RNA in situ) PMID:21267068
- E130006D01Rik: (TS23, RNA in situ) PMID:21267068
- Cd248: (TS23, RNA in situ) PMID:21267068
- Hdac4: (TS24, immunohistochemistry) PMID:27563877
- Nr4a3: (TS23, RT-PCR) PMID:29174564
- Inhba: (TS23, RT-PCR) PMID:29174564
- Id2: (TS24, RNA in situ) PMID:8922523
- Mapk8ip2: (TS23, RNA in situ) PMID:21267068
- Kazald1: (TS23, RNA in situ) PMID:15261838
- Sparc: (TS26, RNA in situ) PMID:9182763
- Dcbld1: (TS23, RNA in situ) PMID:21267068
- Tmsb15l: (TS23, RNA in situ) PMID:21267068
- Col1a2: (TS24, immunohistochemistry) PMID:34893625
- Tmem132d (transmembrane protein 132D): (TS23, RNA in situ) PMID:21267068
- Smad9: (TS23, immunohistochemistry) PMID:23458899
- Col11a2: (TS23, RNA in situ) PMID:9560475; (TS26, RNA in situ) PMID:10213384
- Creld2: (TS23, RNA in situ) PMID:21267068
- Wif1: (TS23, RNA in situ) PMID:19185060
- Sp7 (Sp7 transcription factor 7): (TS23, RT-PCR) PMID:29174564
- Chrdl1: (TS23, RNA in situ) PMID:11401399
- Mmp8: (TS23, RT-PCR) PMID:29174564
- Pcdhb10: (TS23, RNA in situ) PMID:21267068
- Ccl3: (TS24, immunohistochemistry) PMID:31508417
- Alox5: (TS23, RT-PCR) PMID:29174564
- Fancc: (TS27, RNA in situ) PMID:8789444
- Hspa8: (TS23, immunohistochemistry) PMID:9880236
- Ramp1: (TS23, RNA in situ) PMID:21267068
- Retnlg: (TS23, RT-PCR) PMID:29174564
- Kdelr2: (TS23, RNA in situ) PMID:21267068
- Fzr1: (TS23, RNA in situ) PMID:21267068
- Elavl1: (TS24, immunohistochemistry) PMID:26853752
- Ank: (TS23, RT-PCR) PMID:29174564
- Gprin1: (TS23, RNA in situ) PMID:21267068
- Apba2: (TS23, RNA in situ) PMID:21267068
- Pop4: (TS23, RNA in situ) PMID:21267068
- Col27a1: (TS25, RNA in situ) PMID:19414009; (TS25, immunohistochemistry) PMID:19414009
- Acp5: (TS23, RT-PCR) PMID:29174564
- Spmip6: (TS23, RNA in situ) PMID:21267068
- Sost: (TS23, RT-PCR) PMID:29174564
- Mettl22 (methyltransferase 22, Kin17 lysine): (TS23, RNA in situ) PMID:21267068
- Atf5 (activating transcription factor 5): (TS23, RNA in situ) PMID:19712269
- Hsp90aa1: (TS23, immunohistochemistry) PMID:9880236
- Capn6: (TS24, knock-in reporter) PMID:23935533
- Phospho1: (TS23, RNA in situ) PMID:21267068
- Lepr (leptin receptor): (TS24, RNA in situ) PMID:10711499
- Ptgs2: (TS23, western) PMID:29174564; (TS23, RT-PCR) PMID:29174564
- Hivep1: (TS24, RNA in situ) PMID:10825206
- C1qtnf7: (TS23, RNA in situ) PMID:21267068
- Ssr1: (TS23, RNA in situ) PMID:21267068
- Crygd: (TS23, RNA in situ) PMID:21267068
- Cd36: (TS23, RNA in situ) PMID:21267068
- Ifitm5: (TS23, RT-PCR) PMID:29174564
- Gucy1a1: (TS23, RNA in situ) PMID:21267068
- Clmb: (TS23, RNA in situ) PMID:21267068
- Sox5: (TS23, RNA in situ) PMID:9755172
- Zfp932: (TS23, RNA in situ) PMID:21267068
- Adam12 (ADAM metallopeptidase domain 12): (TS23, RNA in situ) PMID:21267068
- Unc5a: (TS23, RNA in situ) PMID:21267068
- Cit: (TS23, RNA in situ) PMID:21267068
- Dad1: (TS23, RNA in situ) PMID:21267068
- 2310057M21Rik: (TS23, RNA in situ) PMID:21267068
- Spp1: (TS26, RNA in situ) PMID:9182763; (TS25, RNA in situ) PMID:10072783
- Sult1c2: (TS23, RNA in situ) PMID:21267068
- Unc5cl: (TS23, RNA in situ) PMID:21267068
- Bglap: (TS24, RNA in situ) PMID:11934855; (TS23, RT-PCR) PMID:29174564; 1 more
- Stfa3: (TS23, RT-PCR) PMID:29174564
- Smad1: (TS23, immunohistochemistry) PMID:23458899
- Mir455: (TS24, RNA in situ) PMID:31508417
- Ing4: (TS23, RNA in situ) PMID:21267068
- Aoc1l3: (TS23, RNA in situ) PMID:21267068
- Ubxn10 (UBX domain protein 10): (TS23, RNA in situ) PMID:21267068
- Alox5ap: (TS23, RT-PCR) PMID:29174564
- Reg4: (TS23, RNA in situ) PMID:21267068
- Cadps2: (TS23, RNA in situ) PMID:21267068
- P3h1: (TS23, RNA in situ) PMID:21267068
- Maf: (TS25, RNA in situ) PMID:19414009

Structure: radius
Identifier: EMAPA:19103
Parent terms: is a forearm bone; is a forelimb long bone; part of forearm
